Organism: Saccharomyces cerevisiae S288C
Source: Alliance of Genome Resources disease annotations
Evidence codes: IEA electronic annotation

Associated genes (1):
- TEP1 (putative phosphatidylinositol-3,4,5-trisphosphate 3-phosphatase): implicated via orthology, IEA based on PTEN (Hsa)

Disease: familial meningioma
Identifier: DOID:4586
Parent terms: is a meningioma; is a Hereditary Neoplastic Syndromes
